gamma-glutamyl transpeptidase deficiency
Homo sapiens, Alliance of Genome Resources disease annotations

An amino acid metabolic disorder characterized by accumulation of glutathione in the plasma and urine that has material basis in homozygous or compound heterozygous mutation in GGT1 on 22q11.23.

Identifier: DOID:0111257
Synonyms: gamma-glutamyl transferase deficiency; gamma-glutamyltransferase deficiency; Gamma-glutamyltranspeptidase deficiency; GGT1 deficiency; GGT DEFICIENCY; Glutathionuria
Parent terms: is a autosomal recessive disease; is a amino acid metabolic disorder
Evidence codes: IAGP association of genotype and phenotype

Associated genes (1):
- GGT1 (gamma-glutamyltransferase 1): implicated, IAGP
